# RFX3 (regulatory factor X3)

Organism: Homo sapiens
Source: ChEA3 tissue library, urinary
Content: genes co-expressed with the factor in samples of this tissue

Co-expressed genes (300):
PCM1, TCF12, TIA1, SMAD4, PDS5B, N4BP2, CASD1, TP53BP1, DNMT3A, MAP3K1, CNTRL, QKI, KIDINS220, BRD10, ARID2, JMJD1C, PPP1R9A, SESN3, FNDC3A, TNKS, TTC17, KMT5B, UTRN, ZNF354C, SEMA3D,
SP3, ROBO2, FLRT2, FAM117B, LRP6, VEZF1, ARHGAP5, ATF7IP, KLF12, FMN1, SPRED1, KMT2E, DACH1, REST, KAT6B, DOK6, ZEB2, ZNF84, SP4, ZNF627, KLHL9, FRAS1, EPC2, ERBIN, SCAF11,
RABGAP1, CHD9, TJP1, KAT6A, NCOA2, FREM1, ZMYM2, RNF38, CDH11, PCDH18, PTPRG, PCF11, SECISBP2L, POLR2M, PAN3, ZBTB10, PCDH17, PIK3C2A, SF3B1, ZNF148, TOGARAM1, ZNF704, TRIP11, ZNF292, RNF144A,
SENP7, SOS2, SETD2, MBTD1, CEP162, ZFYVE16, DDX6, TSC1, CSRNP3, MKLN1, BPTF, ZNF106, SOS1, SLF2, PIK3C3, CDK19, FAT4, ERBB4, EML4, NREP, SCUBE3, ZDHHC17, USP47, BCL2, SIPA1L1,
MAGI2, MLLT10, HMCN1, KLHL14, STAG1, C1QTNF3, PTPRD, SUPT20H, SPTLC2, NIPBL, ZNF334, RNF111, PYGO1, USP34, ARB2A, SMAD9, RESF1, FBXO11, SETBP1, GPCPD1, KDM5A, MLH3, BAZ2B, TNRC6B, UNC5C,
HERC1, UBR1, RBM39, JAK2, PPP1R12A, ZNF532, RSF1, PLEKHG1, CERT1, RALGAPA1, ETNK1, CHD6, ADGRL3, IL17RD, PHF3, FAM76B, ATP2B1, TCF4, ZDHHC21, EPC1, NOTCH2, DENND5B, POLI, DACH2, MECOM,
CBLB, FER, C9orf72, OPCML, ZMYND11, BMPR2, SESTD1, TBCK, SNX13, PPM1A, DMTF1, ZNF418, MPDZ, CEP57, ZNF521, RBMS1, RAB11FIP2, PEG3, ZBTB1, RSBN1, WT1, VPS54, MIB1, EPM2AIP1, CDK13,
TENM4, PLXNA4, NBAS, ZC3H11A, ATRX, KBTBD2, PIAS1, CNOT6L, CACHD1, EMSY, HELZ, FCHSD2, ADD3, APPBP2, PLCB1, RFX7, HNRNPLL, ERCC6L2, AFF4, SETX, BLTP1, MBD5, PLAG1, RASA2, CAMK2D,
PUM2, ARID4A, THSD7A, ZNF510, LATS1, APC, UHRF2, ZNF248, PHF14, ZNF33A, LIFR, KLHL28, ZNF423, NAALAD2, RASSF9, AKAP11, PHACTR2, ARGLU1, EFHC2, WDR19, GPBP1, PDE3A, GPC3, MYO9A, PARP11,
ANKRD17, HECTD1, HBP1, SULT1E1, LRRN3, KMT2C, GDF11, MGA, TRIB2, ANGPT1, RUFY3, MAML3, RP11-183E9.2, NCOA1, ZBTB34, TUT4, SCAPER, FRMD4A, ATRNL1, ZNF253, ZNF827, PBRM1, HP1BP3, ZNF43, DSEL,
CARMIL1, ZNF12, FMNL3, ADAMTS16, CTDSPL2, ITGA9, ST6GAL2, ATP7A, EPHA4, KLHL24, LAMA1, SENP6, CREBBP, SMCHD1, SBNO1, REV1, PCMTD1, EGFL6, BICRAL, TMEM106B, IFT74, ARRDC3, INPP5F, PTPN13, NHSL2,
AKAP9, RCOR3, ZNF730, AFDN, ZNF454, ADGRL2, KIAA0753, ATP8A1, ARMC3, INTS6L, FHIP2A, PARD3B, RAPGEF2, HOOK3, FRYL, WDFY3, TTC14, PIKFYVE, SMARCAD1, DMXL2, SNAPC3, JMY, ZBTB44, HEPH, CFAP43
